Disease: developmental and epileptic encephalopathy 5
Species: Rattus norvegicus
Database: Alliance of Genome Resources disease annotations
Description: A developmental and epileptic encephalopathy characterized by global developmental delay and onset in the first months of life of tonic seizures or infantile spasms that has material basis in heterozygous mutation in the SPTAN1 gene on chromosome 9q34.
Identifier: DOID:0080438
Synonyms: DEE5; early infantile epileptic encephalopathy 5; EIEE5
Parent terms: is a early infantile epileptic encephalopathy; is a autosomal dominant disease; is a developmental and epileptic encephalopathy
Evidence codes: IEA electronic annotation

Associated genes (1):
- Sptan1 (spectrin, alpha, non-erythrocytic 1): implicated via orthology, IEA based on SPTAN1 (Hsa)
